# CDX2 (caudal type homeobox 2)

Organism: Homo sapiens
Source: ChEA3 tissue library, muscle
Content: genes co-expressed with the factor in samples of this tissue

Co-expressed genes (300):
HMX1, HOXB8, HOXB9, PAX2, LIN28B, ZIC3, URAD, DNMT3B, GFRA3, KCNK5, LIN28A, DSG2, PLAC1, TLX1, HNRNPA1, HOXD11, NUDT10, HOXD13, FOXA3, SLC7A3, LMX1B, REN, SLC39A2, TLE3, NR0B1,
ZIC2, SEPTIN6, CDT1, LBR, EFNA2, HOXA1, IGDCC3, KIF5C, SALL4, CDCA7, FAM163B, ZIC5, RPS6KA1, NUAK2, KCNQ2, SEPTIN3, DSC2, RBM11, TUBB2B, CELSR3, DUSP9, BEND4, PRAC2, HOXD10, NR5A1,
SELENOV, RNF138, ZDHHC22, SP9, PDE9A, RPS2, AGBL5, CDC7, TOMM20, SULT4A1, BLMH, FERD3L, RP5-862P8.2, RAC3, CKMT1A, SPIN4, CKMT1B, TCOF1, ENTREP2, SNRPA, RRP1B, NMU, OLIG2, INAVA, FAM89A,
PRR35, SP6, TFAP2C, SMARCD1, NHLH2, CDK1, MNX1, GPR160, JAKMIP1, GALNT8, NKX2-8, RPS4X, HOXD12, C2orf72, BAIAP2L1, MIS18A, CRYGD, THOC3, MAP7, DLL3, BARHL2, CLPSL2, SCML2, HOXB13, CBX2,
RMI2, ARHGAP19, FANCI, CTBP2, CAMKV, ATP12A, CDC25A, MAD2L1, EXO1, TVP23C-CDRT4, BEX5, PARP1, CNOT6, SULT1C4, CNTNAP2, RRM2P3, MCHR1, RFC3, CALCB, KHDRBS1, CENPH, WDR86, KLRG2, E2F5, PRSS16,
KIF26A, TP53, RFC5, SPDYC, ATF3, PDX1, NKX2-4, PELI1, RNASEH2A, HIC2, ESPL1, FBL, PRDM13, EDARADD, SMIM45, KDR, NUP205, B4GALT6, TEX13B, PAICS, PTGES3, PRAC1, LIMD2, MAP7D2, RDM1,
HMX2, PLS1, C18orf54, GSTM3P1, BLM, PHGDH, EVX2, FREM1, PSIP1, UNC5C, EVX1, RPL4, SFTA3, PHF21B, CDC6, RAD54L, POLD1, BCOR, YWHAE, PHF6, JPT2, PRMT2IP, HMGN2, UTF1, HMGN1,
NKX2-2, EN2, HOXB6, BNIP3P9, SSRP1, FANCA, HDAC1, HNRNPA3, DHFR, TIMELESS, MYBL2, NCAPG2, EEF1G, SNRPB, DTL, MCM2, SINHCAF, RFC2, CYB5A, MYT1, SLAIN1, LTB, DMBX1, SH3BP1, MZT1,
GLB1L2, CD19, MAD2L2, TICRR, ENTPD3, RUMY4, RPRM, DLX4, ELOVL2, NKRF, IL2RB, MERTK, NEMP1, CCT4, RADX, SALL3, FOXB1, CSNK1E, GINS1, SLC27A2, NKX2-1, CDCA5, GULP1, GLA, AURKB,
MCM3, PDZD4, MAGEB2, CGN, RPL36A, CASP2, TBXT, PIM2, GFI1, SHISAL2B, TSPAN6, AGK, GMPS, MCM4, RCC2, CHTF18, SYNGR4, UNC5A, ACTG1, MYO6, CA8, SMARCC1, EIF2S3, FTLP12, PRIM1,
NUP62CL, FEV, IRS4, RAD51AP1, SMC1A, RPL7A, CRHBP, FOXG1, SNX10, CARMIL3, NCAPD3, BORA, MSH6, RP11-819M15.2, CDC45, NHSL3, ASF1B, FANCD2, LINGO1, TTLL4, PABPC1L2B, AC007919.18, NUP160, FANCG, GTPBP3,
NUP133, AMN, RHOV, ABCA4, MSANTD3-TMEFF1, RUMY2, SRP9, RP11-423H2.1, NUP210, LIG1, PACC1, HAUS6, RP6-24A23.6, F2RL1, DONSON, CDK2, MSH2, PMAIP1, ALG6, CDC25C, MCM10, PKN3, PRELID1P1, LEF1, GPR20
